YY1 NT2D1 HG19
Homo sapiens, ChEA3, ENCODE ChIP-seq library

Content: genes bound by the factor in one ENCODE ChIP-seq experiment

Putative targets (1855):
AAGAB, AARS2, AARSD1, ABCB7, ABCF3, ABHD10, ABHD12, ABHD5, ABRAXAS2, ABT1, ACBD3, ACBD5, ACO2, ACOX3, ACP1, ACP2, ACTR2, ACTR3B, ACTR5, ACTR8, ADH5, ADNP2, ADO, ADPRS, ADSS2,
AEBP2, AFG1L, AFMID, AFTPH, AGPS, AHCYL1, AIP, AK9, AKAP10, AKAP9, AKIRIN1, AKIRIN2, ALG1, ALG11, ALG12, ALG2, ALG5, ALG8, ALKBH1, ALKBH4, ALKBH8, ALYREF, AMD1, ANAPC1, ANAPC11,
ANAPC2, ANAPC7, ANGEL2, ANKFY1, ANKRD13C, ANKRD13C-DT, ANKRD39, ANP32E, AP1G1, AP3D1, AP4B1, APC, APOOL, APRT, ARCN1, ARF1, ARFGEF1, ARFGEF2, ARGLU1, ARHGAP19, ARHGAP19-SLIT1, ARHGDIA, ARMCX4, ARNT, ARPP19,
ARV1, ASH2L, ASPM, ASPSCR1, ASXL1, ASXL2, ATAD2B, ATE1, ATF1, ATF4, ATF6B, ATG4A, ATG4B, ATG4C, ATG4D, ATL2, ATN1, ATP13A1, ATP5IF1, ATP5MC1, ATP5ME, ATP5MF, ATP5MF-PTCD1, ATP5PO, ATP6V0A1,
ATP6V0B, ATP6V0C, ATP6V1B2, ATP6V1G1, ATP9B, ATPAF1, ATPAF2, ATR, ATRX, ATXN7L1, ATXN7L2, AUH, AUP1, B3GALT6, B9D1, B9D2, BABAM1, BAG4, BAG5, BAX, BAZ1B, BBS1, BBS4, BBS9, BCAS2,
BCAT2, BCCIP, BCDIN3D, BCKDHA, BCL2L13, BDNF-AS, BICD1, BIRC5, BLCAP, BLOC1S5, BLOC1S5-TXNDC5, BLTP3B, BLZF1, BOD1, BOLA3, BOLA3-DT, BPTF, BRCC3, BRD8, BRIX1, BRK1, BRWD1, BSDC1, BTBD2, BTBD7,
BTF3, BTG1, BTRC, BUB1B, BUD13, BUD23, C2CD5, CAB39L, CALR3, CAND1, CAND2, CAPZA1, CAPZA2, CARD8, CASC2, CASC3, CATSPERG, CCAR1, CCDC107, CCDC117, CCDC12, CCDC121, CCDC137, CCDC150, CCDC157,
CCDC163, CCDC167, CCDC180, CCDC191, CCDC25, CCDC40, CCDC43, CCDC47, CCDC51, CCDC71, CCDC71L, CCDC77, CCDC86, CCM2, CCNK, CCNL2, CCNT2, CCP110, CCT3, CCT6A2P, CCT6A3P, CCT6B, CCT8, CD2BP2, CD46,
CDC23, CDC26, CDC37, CDC37L1, CDK10, CDK2AP1, CDK5RAP2, CDK7, CDKAL1, CEBPZ, CELF1, CENPH, CENPK, CENPL, CENPO, CEP126, CEP135, CEP20, CEP350, CEP43, CEP72, CEP97, CERS5, CGGBP1, CHCHD1,
CHCHD10, CHCHD4, CHCHD5, CHD2, CHD4, CHIC2, CHM, CHN1, CIAO3, CIAPIN1, CIP2A, CIPC, CIZ1, CLCN6, CLK2, CLN3, CLPB, CLPP, CLTC, CLYBL, CNNM3, CNNM4, CNOT10, CNOT3, CNOT4,
CNOT6, CNTLN, COA3, COA7, COA8, COG1, COG2, COG8, COIL, COMMD1, COMMD10, COMMD9, COMT, COPA, COPE, COPS2, COPS4, COPS5, COPS6, COPS7B, COPZ1, COQ5, COQ9, COX19, COX20,
COX5A, COX6A1, COX7A2, COX7B, COX7C, COX8A, CPNE1, CPSF2, CPSF6, CPSF7, CRADD, CRBN, CREBL2, CRK, CRKL, CRLS1, CRTC2, CRYZ, CSNK1A1, CSNK1D, CSNK2A1, CSTF2, CSTF3, CTDSPL2, CTIF,
CTNNB1, CUL2, CUX2, CWC15, CWC22, CWC27, CWF19L2, CYB561A3, CYB561D2, CYB5B, CYB5D1, CYB5R5, CYC1, CYCS, CYLD, DARS2, DBT, DCAF15, DCAF6, DCLRE1B, DCP1A, DCP1B, DCTN4, DCTN5, DDX20,
DDX23, DDX46, DDX47, DDX5, DDX51, DDX52, DDX54, DDX55, DDX6, DEDD, DENND1A, DENND4A, DEPDC1, DERL2, DESI2, DET1, DGCR2, DHPS, DHX35, DHX36, DHX9, DIDO1, DMAC2, DMAP1, DMWD,
DNAAF5, DNAJA3, DNAJC13, DNAJC14, DNAJC2, DNAJC25, DNAJC25-GNG10, DNAJC30, DNAJC8, DNLZ, DNM1L, DNTTIP2, DOCK1, DOLK, DOLPP1, DPAGT1, DPCD, DPH1, DPH2, DPPA4, DPY19L4, DSTYK, DTL, DTWD2, DTX3,
DUS4L, DUSP12, DYNC1LI1, DYNC1LI2, DYNC2I2, DYNLL1, DYRK1B, DZIP3, E4F1, EAF1, EBP, ECH1, ECI1, ECSIT, EEF1E1, EEF1G, EEF2, EEF2KMT, EHD3, EIF1AX, EIF1B, EIF1B-AS1, EIF2A, EIF2B1, EIF2B3,
EIF2B4, EIF2D, EIF2S3, EIF3E, EIF3F, EIF3H, EIF3I, EIF4A1, EIF4A3, EIF4G2, EIF4G3, EIF4H, EIF5, EIF5A, ELL, ELOA, ELP4, EMC1, EMC2, EMC6, EME1, EME2, EMG1, ENSA, ENTPD3-AS1,
ENTREP3, EPC2, EPM2AIP1, EPRS1, EPS15L1, ERAL1, ERCC4, ERCC8, ERGIC2, ERI2, ERI3, ERMAP, ERP29, ESCO1, ESD, ETAA1, ETF1, ETFDH, ETNK1, EXD2, EXOC4, EXOC6B, EXOC7, EXOSC1, EXOSC2,
EXOSC3, EXOSC6, EXOSC7, EXOSC9, EZR, FAF2, FAHD1, FAM161B, FAM193B, FAM204A, FAM234B, FAM32A, FAM86C1P, FAM86C2P, FAM86DP, FAM86EP, FAM86FP, FAM86HP, FANCA, FARS2, FARSA, FASTK, FASTKD1, FASTKD4, FAU,
FBF1, FBXL18, FBXL3, FBXL9P, FBXO21, FBXO3, FBXO31, FBXO36, FBXO38, FBXO42, FDPS, FDX2, FEM1A, FEM1B, FGF14-IT1, FGFR1OP2, FHIP1B, FHIT, FIG4, FIGN, FKBP3, FKRP, FNDC3B, FNTA, FOXK1,
FPGT, FPGT-TNNI3K, FTO, FTSJ1, FUNDC1, FUZ, FYCO1, FZR1, GADD45GIP1, GANAB, GART, GAS5, GATB, GATC, GBA1, GCN1, GDE1, GDI2, GET3, GFER, GGCX, GGPS1, GIT2, GLG1, GLMN,
GLO1, GLOD4, GLRX3, GLT8D1, GLYCTK, GLYR1, GNA13, GNG3, GNPAT, GNPTG, GOLPH3, GON4L, GOPC, GOSR1, GPATCH3, GPATCH4, GPKOW, GPR176, GPR27, GRB14, GRPEL1, GRPEL2, GTF2A1, GTF2B, GTF2H1,
GTF2H3, GTF2I, GTF3C1, GTF3C2, GTPBP1, GTPBP8, GUSB, GUSBP11, H1-0, H2BC4, H3-3A, H3P6, HADHA, HADHB, HAGH, HASPIN, HAUS2, HAUS8, HAX1, HBP1, HBS1L, HCFC1, HCFC2, HDAC1, HDLBP,
HEATR6, HELQ, HELZ, HIF1AN, HIGD2B, HINT2, HINT3, HIPK1, HLCS, HMBOX1, HMGCL, HMGXB4, HNRNPA1, HNRNPA1P10, HNRNPA3, HNRNPC, HNRNPH1, HNRNPM, HNRNPR, HOOK2, HP1BP3, HPS4, HSD17B10, HSF1, HSP90AA1,
HSPA14, HSPA4, HSPA9, HTATSF1, HTT, HUS1, IBA57, ICE2, IDH3B, IDH3G, IER2, IFFO1, IFNAR1, IFRD2, IFT122, IFT38, IFT70A, IFT70B, IFT80, IGDCC4, IGHMBP2, IKZF5, ILF2, ILF3, IMMP1L,
IMP3, ING3, ING4, ING5, INKA2, INO80, INO80B, INO80B-WBP1, INO80D, INPP5B, INSIG2, INTS13, INTS3, INTS4, INTS7, INTS8, INTS9, INTU, IP6K1, IPO11, IPO9, IPPK, IQCH, ISCA2, IST1,
ISY1, ISY1-RAB43, ITCH, ITFG1, ITSN2, IWS1, JMJD6, JMJD8, JPX, JTB, KAT6A, KAT6B, KAT7, KAT8, KATNIP, KBTBD4, KCTD2, KCTD5, KDM2A, KDM4C, KDM4D, KDM5A, KHDC4, KIAA1143, KIAA1328,
KIDINS220, KIF15, KIF20A, KIF20B, KIF21A, KIF22, KIF9, KLC1, KLC4, KLHL11, KLHL12, KLHL18, KMT2A, KNL1, KPNA5, KPNA6, KPTN, KRABD4, KRCC1, KRI1, KRR1, KYAT1, KYAT3, L1TD1, L3MBTL2,
LAMTOR5, LARS2, LCLAT1, LCORL, LEMD3, LEO1, LEPR, LETM1, LETMD1, LIN52, LIN7C, LINS1, LLPH, LMAN1, LMAN2, LMAN2L, LMNB2, LMTK2, LONP1, LRCH3, LRGUK, LRIG2, LRPAP1, LRPPRC, LRR1,
LRRC41, LRRC46, LRRC47, LRRC57, LRRC8A, LRRIQ3, LRSAM1, LRWD1, LSG1, LSM10, LSM14A, LSM14B, LSM3, LSM7, LUC7L3, LYPLA2, LYPLAL1, MAEA, MAGOHB, MAK16, MALAT1, MAML1, MAN1B1, MANEAL, MAP1LC3B,
MAP1S, MAP2K4, MAP2K5, MAP3K4, MAP4, MARCHF7, MARK3, MARS1, MAU2, MBD2, MBD4, MBIP, MBTPS2, MCEE, MCM10, MCM2, MCM4, MCMBP, MCPH1, MDM4, MDP1, MEAF6, MED1, MED16, MED18,
MED21, MED22, MED25, MED27, MED28, MED4, MED6, MESD, METAP1D, METAP2, METTL1, METTL16, METTL18, METTL22, METTL23, METTL2A, METTL2B, METTL3, METTL6, METTL9, MFN1, MFSD11, MIA3, MICU2, MIEF1,
MIER2, MIGA1, MINDY2, MINDY4, MIOS, MIR1181, MIR2110, MIR320A, MIR3661, MIR4522, MIR564, MIR632, MIR636, MIS18A, MIX23, MKRN2, MLH1, MMACHC, MMADHC, MNT, MOCS3, MOK, MON2, MORC3, MORC4,
MORN1, MPDU1, MPHOSPH10, MPHOSPH6, MPI, MPZL3, MRFAP1, MRFAP1L1, MRM2, MRM3, MRPL10, MRPL11, MRPL19, MRPL2, MRPL20, MRPL21, MRPL22, MRPL23, MRPL24, MRPL27, MRPL3, MRPL32, MRPL34, MRPL35, MRPL36,
MRPL37, MRPL39, MRPL40, MRPL42, MRPL44, MRPL46, MRPL47, MRPL48, MRPL49, MRPL50, MRPL51, MRPL52, MRPL53, MRPL54, MRPL58, MRPS10, MRPS11, MRPS12, MRPS14, MRPS15, MRPS18A, MRPS18C, MRPS2, MRPS23, MRPS24,
MRPS27, MRPS28, MRPS30, MRPS34, MRPS7, MRPS9, MRTO4, MTCH2, MTDH, MTERF4, MTF1, MTF2, MTHFR, MTMR8, MTO1, MTX3, MYEF2, MYL6, MYL6B, MYO19, MYSM1, MZT2B, N4BP1, N4BP2L2, NAA15,
NAA16, NAA25, NAA35, NACC1, NAE1, NAGPA, NAP1L2, NAP1L4, NAPB, NARF, NARS1, NBAS, NBEA, NCAPH2, NCBP2, NCOA3, NCOA5, NDOR1, NDRG3, NDUFA12, NDUFA13, NDUFA3, NDUFA5, NDUFA6, NDUFA7,
NDUFA9, NDUFAB1, NDUFAF2, NDUFB5, NDUFB8, NDUFB9, NDUFS1, NDUFS3, NDUFS4, NDUFS6, NDUFS7, NDUFS8, NDUFV3, NECAP1, NEK4, NELFA, NELFCD, NEMP1, NEURL2, NFATC2IP, NFX1, NHLRC2, NIP7, NIPSNAP2, NISCH,
NIT1, NLE1, NME1, NME1-NME2, NME7, NMT1, NOB1, NOC2L, NOC4L, NOL11, NOL9, NOLC1, NOM1, NOP53, NOP58, NPM3, NPRL2, NRAS, NRF1, NSD1, NSL1, NSRP1, NTHL1, NUCKS1, NUCLEOLIN,
NUDCD3, NUDT1, NUDT16, NUDT16L1, NUDT21, NUDT3, NUF2, NUP133, NUP153, NUP188, NUP205, NUP35, NUP88, NUS1, NUSAP1, NXF1, OAZ1, OCIAD1, OGT, OIP5, OIP5-AS1, OMA1, OPA1, ORC1, OSBPL11,
OTUD3, OVCA2, OXA1L, PA2G4, PAF1, PAFAH2, PAK2, PAK4, PALB2, PANK4, PAPOLA, PAPOLG, PARL, PCBD2, PCCA, PCCB, PCDHB5, PCED1A, PCF11, PCIF1, PCM1, PCMTD1, PCNP, PCNT, PDCD2L,
PDF, PDHB, PDPK1, PDS5B, PDSS2, PEPD, PEX14, PEX19, PEX26, PEX7, PFDN1, PFDN2, PFDN5, PGBD4, PGGT1B, PGRMC1, PGS1, PHAX, PHB2, PHC3, PHF19, PHF23, PHIP, PHKB, PIAS1,
PIAS3, PIAS4, PICK1, PIGK, PIGL, PIGO, PIGT, PIGV, PIK3C3, PIN1, PJVK, PKM, PKN2, PLA2G6, PLAA, PLD3, PLPBP, PLPP1, PMF1, PMF1-BGLAP, PMPCA, PMPCB, PNKD, PNN, PNPLA6,
PNPT1, PNRC2, POGLUT1, POLDIP2, POLDIP3, POLE3, POLG, POLG2, POLK, POLL, POLR1A, POLR1C, POLR1F, POLR2A, POLR2L, POLR3D, POLR3E, POLRMT, POP5, POU2F1, PPA2, PPCS, PPFIBP1, PPIA, PPIE,
PPIEL, PPIH, PPIL4, PPM1B, PPP1CC, PPP1R12B, PPP1R15B, PPP1R7, PPP2R1B, PPP2R2A, PPP2R3C, PPP3CB, PPP4R2, PPP4R3A, PPP4R3B, PPP6C, PPP6R2, PPP6R3, PPRC1, PPTC7, PPWD1, PQBP1, PRCC, PRDM10, PRDM10-DT,
PRDM2, PRDX3, PREB, PRKAA1, PRKAB2, PRKAG1, PRKCSH, PRKDC, PRMT1, PRMT5, PRMT7, PRP4K, PRPF31, PRPF38A, PRPF38B, PRPF4, PRPF8, PRPSAP1, PRRC1, PRRC2C, PSENEN, PSKH1, PSMA2, PSMA3-AS1, PSMA4,
PSMB1, PSMB4, PSMB7, PSMC3, PSMC4, PSMC5, PSMC6, PSMD1, PSMD10, PSMD11, PSMD4, PSMD5, PSMD8, PSMD9, PTAR1, PTCD2, PTCD3, PTDSS2, PTPN23, PTRH1, PTRHD1, PUF60, PUM1, PWP1, PWWP2A,
QARS, QPRT, QRICH1, QRSL1, QSOX2, QTRT2, RAB1A, RAB1B, RAB21, RAB22A, RAB28, RAB3GAP1, RAB6A, RAB7A, RAB9A, RABAC1, RABL3, RAC1, RACGAP1, RAD1, RAD21-AS1, RAD23A, RAD51AP1, RAD52, RAD9B,
RAN, RANBP10, RANBP17, RANBP6, RANGAP1, RBBP4, RBBP6, RBBP9, RBL2, RBM12, RBM14, RBM14-RBM4, RBM15, RBM15B, RBM19, RBM22, RBM23, RBM25, RBM26-AS1, RBM28, RBM39, RBM4, RBM48, RBM4B, RBM8A,
RBMXL1, RBSN, RBX1, RCAN1, RCE1, RCHY1, RCOR3, RDX, RELCH, RER1, REXO1, RFC2, RFT1, RFX1, RGS5, RHBDD2, RHOT2, RICTOR, RIF1, RIT1, RLIM, RMDN3, RMI2, RNF10, RNF114,
RNF115, RNF139, RNF169, RNF181, RNF25, RNF26, RNF34, RNU11, RO60, RPA2, RPAP1, RPAP2, RPF2, RPGRIP1L, RPL11, RPL13, RPL13A, RPL13AP5, RPL14, RPL18, RPL18A, RPL21, RPL21P28, RPL22L1, RPL23A,
RPL24, RPL26, RPL3, RPL30, RPL32, RPL34, RPL35A, RPL36, RPL39, RPL4, RPL41, RPL7A, RPL7L1, RPLP0, RPN1, RPP30, RPPH1, RPRD1A, RPRD2, RPS11, RPS13, RPS14, RPS15, RPS19BP1, RPS2,
RPS24, RPS26, RPS27, RPS29, RPS3, RPS3A, RPS6, RPS6KB1, RPS6KB2, RPS8, RPSA, RPTOR, RPUSD4, RRAGA, RRM1, RRP15, RRP7A, RRP7BP, RSBN1, RSBN1L, RSF1, RSL1D1, RSPRY1, RSRC2, RTN4IP1,
RUFY1, RUNDC1, RWDD3, S100A13, SACM1L, SAE1, SAFB, SAFB2, SAMM50, SAP18, SAP30BP, SAR1B, SARAF, SARNP, SART1, SASS6, SBDSP1, SBNO2, SCAMP3, SCAP, SCARB1, SCFD1, SCLY, SCN8A, SDF2,
SDF4, SDHC, SDHD, SEC16A, SEC23A, SEC23B, SEC23IP, SEC62, SECISBP2, SECISBP2L, SELENOT, SEPTIN11, SEPTIN7, SERP1, SF1, SF3A1, SF3A3, SF3B1, SF3B2, SF3B3, SFPQ, SFR1, SFSWAP, SFXN5, SGTA,
SH2B1, SHCBP1, SIAH1, SIN3B, SIRAL1, SIRT1, SIRT2, SIRT6, SKIC8, SLC10A7, SLC17A5, SLC20A1, SLC25A3, SLC25A37, SLC25A44, SLC25A51, SLC25A6, SLC2A1, SLC35A2, SLC35A4, SLC39A1, SLC3A2, SLC5A6, SLC71A1, SLC7A5P2,
SLC7A6OS, SLIRP, SLTM, SMARCD1, SMC3, SMC4, SMCR8, SMG5, SMG7, SMG8, SMG9, SMYD5, SNAP25, SNAPC3, SNAPIN, SNHG1, SNHG12, SNHG5, SNHG9, SNORD104, SNORD55, SNRNP40, SNRPE, SNRPF, SNW1,
SNX17, SNX2, SNX27, SNX5, SOCS5, SORL1, SPAG5, SPAG5-AS1, SPATA24, SPATA4, SPC24, SPCS1, SPCS2, SPEF1, SPG7, SPHK2, SPIN3, SPNS1, SPPL2B, SPTLC1, SREBF2, SREK1IP1, SRP68, SRP72, SRP9,
SRRD, SRRM1, SRRM2, SRSF1, SRSF2, SRSF3, SRSF6, SRSF9, SSBP1, SSNA1, SSR3, ST20, ST3GAL3, ST7L, STAG1, STAMBP, STARD7, STK11, STK36, STK39, STOM, STRADB, STRIP1, STT3B, STX18,
STX18-AS1, STXBP2, STXBP3, SUCLA2, SUCLG2, SUGT1, SUMF1, SUPT3H, SUPT5H, SUPT6H, SURF1, SURF2, SURF6, SUV39H2, SWSAP1, SYNRG, SYP, TAB1, TAB3, TACC3, TACO1, TADA1, TAF12, TAF1D, TAF2,
TAF3, TAF5, TAF8, TAF9B, TANGO6, TAOK2, TAPBPL, TAPT1-AS1, TARDBP, TARS2, TATDN1, TATDN3, TAX1BP3, TBC1D14, TBC1D15, TBC1D22B, TBCC, TBL3, TBP, TCEANC, TCERG1, TCF12, TCP11L1, TCTN2, TEFM,
TENT5D, TERC, TERF1, TERF2, TEX9, TFCP2, TFPT, THAP1, THAP3, THAP4, THAP6, THOC2, TIA1, TIGD1, TIGD7, TIMM17A, TIMM21, TIMM22, TIMM44, TIMM8B, TJAP1, TK1, TM2D2, TM9SF4, TMA7,
TMED10, TMED4, TMED9, TMEM101, TMEM116, TMEM126A, TMEM126B, TMEM128, TMEM129, TMEM134, TMEM138, TMEM179B, TMEM198B, TMEM203, TMEM222, TMEM223, TMEM234, TMEM35B, TMEM39A, TMEM41A, TMEM42, TMEM43, TMEM79, TMEM87A, TMEM94,
TMPO, TMX1, TMX2, TMX2-CTNND1, TNKS2, TNRC6A, TOGARAM1, TOMM22, TOMM40L, TOMM7, TOP3A, TOR1A, TOR1B, TP53, TPD52L2, TPGS1, TPR, TPRN, TRAK2, TRAPPC3, TRAPPC4, TRAPPC6B, TRAPPC8, TRIAP1, TRIM59,
TRIP4, TRIT1, TRMT1, TRMT11, TRMT13, TRMT44, TRMT61B, TRNAU1AP, TRPC4AP, TRUB1, TSC1, TSC2, TSEN15, TSNARE1, TSPAN3, TSR2, TTC1, TTC13, TTC17, TTC21B, TTC27, TTC31, TUBA1A, TUBD1, TUBGCP3,
TUBGCP5, TUFM, TULP3, TUT1, TUT4, TVP23B, TXLNA, TXNRD2, TYW1, TYW5, U2AF1, U2AF1L4, U2SURP, UBA3, UBA52, UBAC2-AS1, UBALD1, UBAP1, UBE2J2, UBE2L3, UBE2O, UBE2V2, UBE2W, UBE2Z, UBE3A,
UBE3B, UBE3C, UBE4B, UBFD1, UBIAD1, UBL3, UBN2, UBR1, UBR2, UBR3, UBR4, UBR5, UBXN2A, UBXN2B, UBXN4, UBXN7, UBXN8, UCKL1, UFL1, UFSP2, UHRF2, UNC13A, UNC13B, UNC79, UPF3B,
UQCR10, UQCRB, UQCRC1, UQCRC2, UQCRFS1, URM1, UROD, USE1, USF1, USP1, USP10, USP11, USP15, USP21, USP24, USP25, USP32, USP4, USP6NL, UTP11, UTP20, VAMP1, VAMP2, VAT1L, VBP1,
VCPKMT, VEZF1, VEZT, VIRMA, VMA12, VPS11, VPS13D, VPS28, VPS29, VPS33A, VPS41, VPS50, VPS8, VTA1, WAPL, WARS2, WASHC4, WASL, WBP11, WDFY1, WDFY3, WDR20, WDR33, WDR4, WDR48,
WDR53, WDR7, WDR75, WDR82, WDR90, WIPF2, WRNIP1, WSB1, WTAP, XAB2, XPO4, XPO7, XRRA1, XXYLT1, YARS1, YIF1A, YIPF2, YIPF3, YIPF6, YME1L1, YTHDF3, ZBED5, ZBTB11, ZBTB16, ZBTB4,
ZBTB40, ZBTB8B, ZC3H11A, ZC3H18, ZC3H6, ZC3HC1, ZCCHC10, ZCCHC3, ZCCHC4, ZCCHC8, ZCWPW1, ZDHHC3, ZEB1, ZFAT, ZFP37, ZFR2, ZFYVE26, ZKSCAN7, ZMAT2, ZMPSTE24, ZNF121, ZNF132, ZNF134, ZNF141, ZNF143,
ZNF154, ZNF17, ZNF175, ZNF180, ZNF182, ZNF197, ZNF2, ZNF207, ZNF226, ZNF230, ZNF25, ZNF253, ZNF254, ZNF260, ZNF264, ZNF277, ZNF285, ZNF300, ZNF317, ZNF326, ZNF329, ZNF331, ZNF350, ZNF358, ZNF408,
ZNF414, ZNF418, ZNF429, ZNF43, ZNF484, ZNF507, ZNF551, ZNF559-ZNF177, ZNF562, ZNF565, ZNF566, ZNF573, ZNF577, ZNF582, ZNF585A, ZNF585B, ZNF586, ZNF594, ZNF614, ZNF615, ZNF621, ZNF624, ZNF630, ZNF649, ZNF671,
ZNF675, ZNF689, ZNF749, ZNF75A, ZNF764, ZNF766, ZNF772, ZNF776, ZNF784, ZNF785, ZNF79, ZNF793, ZNF8, ZNF814, ZNF815P, ZNF821, ZNF830, ZNF839, ZNF843, ZNF883, ZNF90, ZNRD2, ZRANB3, ZRSR2, ZSCAN9,
ZSWIM1, ZSWIM7, ZWINT, ZXDC, ZZZ3
